Organism: Drosophila melanogaster
Source: Gene Ontology annotations
Aspect: biological process
Evidence codes: IBA biological aspect of ancestor; IMP mutant phenotype

Genes annotated directly (4):
- CG11601 (uncharacterized protein): involved in, IBA
- CG3625 (uncharacterized protein): involved in, IBA
- CG3961 (uncharacterized protein): involved in, IMP PMID:28396508
- CG6149 (uncharacterized protein): involved in, IBA

GO term: long-chain fatty acid catabolic process
The chemical reactions and pathways resulting in the breakdown of a long-chain fatty acid. A long-chain fatty acid has an aliphatic tail containing 13 to 22 carbons.
Identifier: GO:0042758
Synonyms: long-chain fatty acid breakdown; long-chain fatty acid catabolism; long-chain fatty acid degradation
Parent terms: is a long-chain fatty acid metabolic process; is a fatty acid catabolic process
